Phenotype: decreased platelet aggregation
Species: Mus musculus
Database: Mouse Genome Informatics, Mammalian Phenotype annotations of single-gene genotypes
Description: decrease in the ability of one platelet to one or more other platelets via adhesion molecules
Identifier: MP:0009549
Synonyms: decreased thrombocyte aggregation; impaired platelet aggregation; reduced platelet aggregation
Parent terms: is a abnormal platelet aggregation

Genes whose perturbation gives this phenotype (62):
- Abcg5 (ATP binding cassette subfamily G member 5): Abcg5<trac>/Abcg5<trac> PMID:19846887
- Agbl4 (ATP/GTP binding protein-like 4): Agbl4<Tn(pb-Act-RFP)1.080115015-HRAZhu>/Agbl4<Tn(pb-Act-RFP)1.080115015-HRAZhu> PMID:25332286
- Ap3b1 (adaptor-related protein complex 3, beta 1 subunit): Ap3b1<pe-rim2>/Ap3b1<pe-rim2> PMID:9434937; Ap3b1<pe>/Ap3b1<pe> PMID:25477496
- Ap3d1 (adaptor-related protein complex 3, delta 1 subunit): Ap3d1<mh>/Ap3d1<mh> PMID:1912584
- Bloc1s4 (biogenesis of lysosomal organelles complex-1, subunit 4, cappuccino): Bloc1s4<cno>/Bloc1s4<cno> PMID:11110696
- Bloc1s5 (biogenesis of lysosomal organelles complex-1, subunit 5, muted): Bloc1s5<mu>/Bloc1s5<mu> PMID:1912584
- Bloc1s6 (biogenesis of lysosomal organelles complex-1, subunit 6, pallidin): Bloc1s6<pa>/Bloc1s6<pa> PMID:25477496
- Capn1 (calpain 1): Capn1<tm1Ahc>/Capn1<tm1Ahc> PMID:11238954
- Cd40 (CD40 antigen): Cd40<tm1Kik>/Cd40<tm1Kik> PMID:15795333
- Cd40lg (CD40 ligand): Cd40lg<tm1Imx>/Y PMID:15795333; Cd40lg<tm1Imx>/? PMID:12871426
- Clec1b (C-type lectin domain family 1, member b): Clec1b<tm1.1Ksi>/Clec1b<tm1.1Ksi> PMID:20525685; Clec1b<tm1.2Arte>/Clec1b<tm1.2Arte> PMID:22186994
- Clic1 (chloride intracellular channel 1): Clic1<tm1.1Breit>/Clic1<tm1.1Breit> PMID:20049953
- Dtnbp1 (dystrobrevin binding protein 1): Dtnbp1<sdy>/Dtnbp1<sdy> PMID:12923531
- Emilin1 (elastin microfibril interfacer 1): Emilin1<tm1Gmb>/Emilin1<tm1Gmb> PMID:25658937
- Emilin2 (elastin microfibril interfacer 2): Emilin2<tm1.2Jhp>/Emilin2<tm1.2Jhp> PMID:25658937
- Entpd1 (ectonucleoside triphosphate diphosphohydrolase 1): Entpd1<tm1Rdr>/Entpd1<tm1Rdr> PMID:10470077; Entpd1<tm1Djp>/Entpd1<tm1Djp> PMID:17565006
- F11 (coagulation factor XI): F11<tm1Gjb>/F11<tm1Gjb> PMID:16009717
- Fads2 (fatty acid desaturase 2): Fads2<tm1Wst>/Fads2<tm1Wst> PMID:19172737
- Fcer1g (Fc receptor, IgE, high affinity I, gamma polypeptide): Fcer1g<tm1Rav>/Fcer1g<tm1Rav> PMID:16246361; Fcer1g<tm1Rav>/Fcer1g<tm1Rav> PMID:20554973
- Fermt3 (fermitin family member 3): Fermt3<tm1Ref>/Fermt3<tm1Ref> PMID:18278053; Fermt3<tm1.1Efp>/Fermt3<tm1.1Efp> PMID:24969775
- Fga (fibrinogen alpha chain): Fga<tm1Jld>/Fga<tm1Jld> PMID:7649481
- Fgg (fibrinogen gamma chain): Fgg<tm1Jld>/Fgg<tm1Jld> PMID:8918453
- Gas6 (growth arrest specific 6): Gas6<tm1Pec>/Gas6<tm1Pec> PMID:11175853
- Gnaq (guanine nucleotide binding protein, alpha q polypeptide): Gnaq<tm1Soff>/Gnaq<tm1Soff> PMID:15774906
- Gnaz (guanine nucleotide binding protein, alpha z subunit): Gnaz<tm1Lfb>/Gnaz<tm1Lfb> PMID:10954748
- Gp6 (glycoprotein 6 platelet): Gp6<tm1Ware>/Gp6<tm1Ware> PMID:12738669
- Hps3 (HPS3, biogenesis of lysosomal organelles complex 2 subunit 1): Hps3<coa>/Hps3<coa> PMID:3408670
- Inpp5d (inositol polyphosphate-5-phosphatase D): Inpp5d<tm1Dmt>/Inpp5d<tm1Dmt> PMID:17347685
- Itga2 (integrin alpha 2): Itga2<tm1.1Eck>/Itga2<tm1.1Eck> PMID:11788609; Itga2<tm1.1Eck>/Itga2<+> PMID:11788609
- Itga2b (integrin alpha 2b): Itga2b<tm1Tlr>/Itga2b<tm1Tlr> PMID:10942384
- Lat (linker for activation of T cells): Lat<tm4.1Mal>/Lat<tm4.1Mal> PMID:17579183
- Lcp2 (lymphocyte cytosolic protein 2): Lcp2<tm1Gak>/Lcp2<tm1Gak> PMID:20363774
- Mertk (MER proto-oncogene tyrosine kinase): Mertk<tm1Lex>/Mertk<tm1Lex> PMID:15130911
- Mink1 (misshapen-like kinase 1 (zebrafish)): Mink1<tm1.2Lgrl>/Mink1<tm1.2Lgrl> PMID:26598717
- Mpig6b (megakaryocyte and platelet inhibitory receptor G6b): Mpig6b<tm1.1Arte>/Mpig6b<tm1.1Arte> PMID:23112346
- Nbeal2 (neurobeachin-like 2): Nbeal2<tm1Lex>/Nbeal2<tm1Lex> PMID:23863626
- P2ry1 (purinergic receptor P2Y, G-protein coupled 1): P2ry1<tm1Gac>/P2ry1<tm1Gac> PMID:10606627; P2ry1<tm1Gac>/P2ry1<+> PMID:10606627; P2ry1<tm1Bhk>/P2ry1<tm1Bhk> PMID:10502826
- P2ry12 (purinergic receptor P2Y, G-protein coupled 12): P2ry12<tm1Pcon>/P2ry12<tm1Pcon> PMID:12897207; P2ry12<tm1Cjf>/P2ry12<tm1Cjf> PMID:11413167
- Pear1 (platelet endothelial aggregation receptor 1): Pear1<tm1a(KOMP)Wtsi>/Pear1<tm1a(KOMP)Wtsi> PMID:27614188
- Pik3c2a (phosphatidylinositol-4-phosphate 3-kinase catalytic subunit type 2 alpha): Pik3c2a<tm1Bvan>/Pik3c2a<+> PMID:26109204
- Pik3cb (phosphatidylinositol-4,5-bisphosphate 3-kinase catalytic subunit beta): Pik3cb<tm1.1Ehi>/Pik3cb<tm1.1Ehi> PMID:19515725
- Pik3cg (phosphatidylinositol-4,5-bisphosphate 3-kinase catalytic subunit gamma): Pik3cg<tm1Ehi>/Pik3cg<tm1Ehi> PMID:19515725; Pik3cg<tm1Dwu>/Pik3cg<tm1Dwu> PMID:15705797
- Plcg2 (phospholipase C, gamma 2): Plcg2<tm1Jni>/Plcg2<tm1Jni> PMID:15774906
- Pld1 (phospholipase D1): Pld1<tm3Mafr>/Pld1<tm3Mafr> PMID:20051593
- Plek (pleckstrin): Plek<tm1Csab>/Plek<tm1Csab> PMID:19190246
- Ptgs1 (prostaglandin-endoperoxide synthase 1): Ptgs1<tm1Unc>/Ptgs1<tm1Unc> PMID:8521478; Ptgs1<tm1Fun>/Ptgs1<tm1Fun> PMID:15776109
- Ptpn9 (protein tyrosine phosphatase, non-receptor type 9): Ptpn9<tm1Dny>/Ptpn9<tm1Dny> PMID:16330817
- Rab27a (RAB27A, member RAS oncogene family): Rab27a<ash>/Rab27a<ash> PMID:12070017
- Rab27b (RAB27B, member RAS oncogene family): Rab27b<tm1.2Seab>/Rab27b<tm1.2Seab> PMID:17384153
- Ranbp10 (RAN binding protein 10): Ranbp10<Gt(RRZ226)Byg>/Ranbp10<Gt(RRZ226)Byg> PMID:19801445
- Rap1b (RAS related protein 1b): Rap1b<tm1Gwht>/Rap1b<tm1Gwht> PMID:15696195
- Rasgrp2 (RAS, guanyl releasing protein 2): Rasgrp2<tm1Amg>/Rasgrp2<tm1Amg> PMID:15334074
- Scube1 (signal peptide, CUB domain, EGF-like 1): Scube1<tm2.1Rbya>/Scube1<tm2.1Rbya> PMID:24833801
- Stim1 (stromal interaction molecule 1): Stim1<Gt(RRS558)Byg>/Stim1<Gt(RRS558)Byg> PMID:18559454
- Stx8 (syntaxin 8): Stx8<tm2a(EUCOMM)Wtsi>/Stx8<tm2a(EUCOMM)Wtsi> PMID:25404741
- Tbxas1 (thromboxane A synthase 1, platelet): Tbxas1<tm1Swl>/Tbxas1<tm1Swl> PMID:15010374; Tbxas1<tm1Swl>/Tbxas1<+> PMID:15010374
- Tec (tec protein tyrosine kinase): Tec<tm1Welm>/Tec<tm1Welm> PMID:12842985
- Tmem163 (transmembrane protein 163): Tmem163<em1Lwbch>/Tmem163<em1Lwbch> PMID:33513603
- Treml1 (triggering receptor expressed on myeloid cells-like 1): Treml1<tm1Mcvic>/Treml1<tm1Mcvic> PMID:19436112
- Unc13d (unc-13 homolog D): Unc13d<tm1(KOMP)Vlcg>/Unc13d<tm1(KOMP)Vlcg> PMID:23659589
- Vps33a (VPS33A CORVET/HOPS core subunit): Vps33a<bf>/Vps33a<bf> PMID:9585243
- Vwf (Von Willebrand factor): Vwf<tm1.1Geno>/Vwf<+> PMID:27212476; Vwf<tm1.1Geno>/Vwf<tm1.1Geno> PMID:27212476
